Gene set: dsg2
Organism: Homo sapiens
Source: Harmonizome dataset GeneRIF Biological Term Annotations
Set type: biological term
Association: gene-biological term associations from literature-supported statements describing functions of genes
Measurement: association by literature curation
desmoglein 2. Desmosomes are cell-cell junctions between epithelial, myocardial, and certain other cell types. This gene product is a calcium-binding transmembrane glycoprotein component of desmosomes in vertebrate epithelial cells. Currently, three desmoglein subfamily members have been identified and all are members of the cadherin cell adhesion molecule superfamily. These desmoglein gene family members are located in a cluster on chromosome 18. This second family member is expressed in colon, colon carcinoma, and other simple and stratified epithelial-derived cell lines. Mutations in this gene have been associated with arrhythmogenic right ventricular dysplasia, familial, 10. [provided by RefSeq, Jul 2008] (NCBI Entrez Gene Database, 1829)

Genes (13):
JUP, OPRM1, CASP3, EGFR, DSP, DSC2, DSG2, DSG3, CAV1, ST14, EGF, PKP2, ADAM17
